GO term: negative regulation of vascular associated smooth muscle contraction
Species: Gallus gallus
Database: Gene Ontology annotations
Description: Any process that stops, prevents or reduces the frequency, rate or extent of vascular smooth muscle contraction.
Identifier: GO:1904694
Synonyms: down regulation of vascular smooth muscle contraction; down-regulation of vascular smooth muscle contraction; downregulation of vascular smooth muscle contraction; negative regulation of vascular smooth muscle contraction
Parent terms: is a regulation of vascular associated smooth muscle contraction; is a negative regulation of vasoconstriction; is a negative regulation of smooth muscle contraction
Regulates: negatively regulates vascular associated smooth muscle contraction
Aspect: biological process
Evidence codes: IEA electronic annotation

Genes annotated directly (2):
- DOCK5 (dedicator of cytokinesis 5): involved in, IEA
- DOCK4 (dedicator of cytokinesis 4): involved in, IEA
